# chromosome passenger complex

Organism: Drosophila melanogaster
Source: Gene Ontology annotations
Aspect: cellular component
Evidence codes: IBA biological aspect of ancestor; IDA direct assay; IEA electronic annotation; NAS non-traceable author statement

A eukaryotically conserved protein complex that localizes to kinetochores in early mitosis, the spindle mid-zone in anaphase B and to the telophase midbody. It has been proposed that the passenger complex coordinates various events based on its location to different structures during the course of mitosis. Complex members include the BIR-domain-containing protein Survivin, Aurora kinase, INCENP and Borealin.

Genes annotated directly (6):
- aurA (aurora A): part of, IBA
- aurB (aurora B): part of, NAS PMID:18268101; IDA PMID:22724069; NAS PMID:25798441; IBA; 1 more
- aust (australin): part of, IDA PMID:18268101; NAS PMID:18268101; IBA
- borr (borealin-related): part of, IDA PMID:18268101; IDA PMID:22724069; NAS PMID:25798441; IBA
- Det (Deterin): part of, NAS PMID:18268101; IDA PMID:22724069; NAS PMID:25798441; IBA
- Incenp (Inner centromere protein): part of, NAS PMID:18268101; IDA PMID:22724069; NAS PMID:25798441; IBA

Identifier: GO:0032133
Synonyms: chromosomal passenger complex; CPC complex
Parent terms: is a microtubule associated complex
